# manganese ion export across plasma membrane (GO:0140048)

Organism: Homo sapiens
Source: miEAA, GO Annotations indirect mature

microRNAs (37):
- hsa-miR-335-3p
- hsa-miR-455-3p
- hsa-miR-6499-3p
- hsa-miR-526b-5p
- hsa-miR-1303
- hsa-miR-3680-3p
- hsa-miR-6774-5p
- hsa-miR-635
- hsa-miR-29c-3p
- hsa-miR-650
- hsa-miR-1827
- hsa-miR-665
- hsa-miR-3189-3p
- hsa-miR-3945
- hsa-miR-29a-3p
- hsa-miR-507
- hsa-miR-6840-3p
- hsa-miR-129-5p
- hsa-miR-4539
- hsa-miR-557
- hsa-miR-5682
- hsa-miR-4537
- hsa-miR-6871-3p
- hsa-miR-3612
- hsa-miR-4253
- hsa-miR-29b-3p
- hsa-miR-1910-3p
- hsa-miR-4695-5p
- hsa-miR-26b-5p
- hsa-miR-6862-5p
- hsa-miR-6516-5p
- hsa-miR-4424
- hsa-miR-6511a-5p
- hsa-miR-4724-5p
- hsa-miR-5584-3p
- hsa-miR-450b-5p
- hsa-miR-4327
